GO term: centrosome duplication
Species: Homo sapiens
Database: Gene Ontology annotations
Description: The replication of a centrosome, a structure comprised of a pair of centrioles and peri-centriolar material from which a microtubule spindle apparatus is organized.
Identifier: GO:0051298
Synonyms: centrosome replication
Parent terms: is a cell cycle process; part of centrosome cycle
Child terms with annotated genes: centriole replication (26)
Aspect: biological process
Evidence codes: IBA biological aspect of ancestor; IDA direct assay; IEA electronic annotation; IMP mutant phenotype; ISS sequence or structural similarity; NAS non-traceable author statement; TAS traceable author statement

Genes annotated directly (19):
- CCP110 (centriolar coiled-coil protein 110): involved in, IMP PMID:12361598; IMP PMID:16760425; IDA PMID:20596027; IMP PMID:23486064; 1 more
- CEP63 (centrosomal protein 63): involved in, NAS PMID:30858376
- CUL1 (cullin 1): involved in, NAS PMID:34388369
- STIL (STIL centriolar assembly protein): acts upstream of or within, IDA PMID:22349705; IMP PMID:22349705
- CEP152 (centrosomal protein 152): involved in, IMP PMID:20852615; NAS PMID:30858376
- BRSK1 (BR serine/threonine kinase 1): involved in, ISS; IEA
- SKP1 (S-phase kinase associated protein 1): involved in, NAS PMID:34388369
- NDE1 (nudE neurodevelopment protein 1): involved in, ISS; IEA
- NDC80 (NDC80 kinetochore complex component): acts upstream of or within, IDA PMID:18940925; IMP PMID:18940925
- FBXW5 (F-box and WD repeat domain containing 5): involved in, NAS PMID:34388369
- ROCK2 (Rho associated coiled-coil containing protein kinase 2): involved in, IMP PMID:17015463
- CEP192 (centrosomal protein 192): involved in, IEA
- RBX1 (ring-box 1): involved in, NAS PMID:34388369
- SASS6 (SAS-6 centriolar assembly protein): involved in, IMP PMID:15665853
- USP33 (ubiquitin specific peptidase 33): involved in, IMP PMID:23486064
- ARHGEF10 (Rho guanine nucleotide exchange factor 10): involved in, IMP PMID:19635168
- CDK2 (cyclin dependent kinase 2): involved in, TAS PMID:19238148
- BRCA2 (BRCA2 DNA repair associated): involved in, IMP PMID:17286961
- PKD2 (polycystin 2, transient receptor potential cation channel): involved in, NAS PMID:18725310

Genes annotated directly: involved in, IBA (4):
ITGB1BP2, SAC3D1, CKAP5, CHORDC1

Complexes and other annotated entities (2):
- CEP63-CEP152, centriole duplication regulatory complex: involved in, NAS PMID:30858376
- SCF E3 ubiquitin ligase complex, FBXW5 variant: involved in, NAS PMID:34388369

Further genes annotated to more specific terms (20):
- C2CD3 (C2 domain containing 3 centriole elongation regulator)
- CCDC57 (coiled-coil domain containing 57)
- CDK5RAP2 (CDK5 regulatory subunit associated protein 2)
- CEP135 (centrosomal protein 135)
- CEP295 (centrosomal protein 295)
- CEP44 (centrosomal protein 44)
- CEP72 (centrosomal protein 72)
- CEP85 (centrosomal protein 85)
- CETN1 (centrin 1)
- CETN2 (centrin 2)
- CNTROB (centrobin, centriole duplication and spindle assembly protein)
- CPAP (centrosome assembly and centriole elongation protein)
- DEUP1 (deuterosome assembly protein 1)
- KIAA0753 (KIAA0753)
- PLK4 (polo like kinase 4)
- POC1B (POC1 centriolar protein B)
- POC5 (POC5 centriolar protein)
- RTTN (rotatin)
- WDR62 (WD repeat domain 62)
- WDR90 (WD repeat domain 90)
